GO term: (S)-2-hydroxy-acid oxidase activity
Species: Xenopus tropicalis
Database: Gene Ontology annotations
Description: Catalysis of the reaction: (S)-2-hydroxy-acid + O2 = 2-oxo acid + H2O2.
Identifier: GO:0003973
Parent terms: is a oxidoreductase activity, acting on the CH-OH group of donors, oxygen as acceptor
Aspect: molecular function
Evidence codes: IBA biological aspect of ancestor; IEA electronic annotation

Genes annotated directly (2):
- hao1 (hydroxyacid oxidase (glycolate oxidase) 1): enables, IEA
- hao2 (hydroxyacid oxidase 2 (long chain)): enables, IEA; IBA
